Organism: Homo sapiens
Source: Harmonizome dataset PFOCR Pathway Figure Associations 2023
Set type: pathway

Genes (23):
- TLR4 (toll like receptor 4)
- TLR9 (toll like receptor 9)
- MAVS (mitochondrial antiviral signaling protein)
- FADD (Fas associated via death domain)
- RNASEL (ribonuclease L)
- SPP1 (secreted phosphoprotein 1)
- TLR3 (toll like receptor 3)
- TAB2 (TGF-beta activated kinase 1 (MAP3K7) binding protein 2)
- IL10 (interleukin 10)
- TLR7 (toll like receptor 7)
- BTK (Bruton tyrosine kinase)
- TAB3 (TGF-beta activated kinase 1 (MAP3K7) binding protein 3)
- TIRAP (TIR domain containing adaptor protein)
- TBK1 (TANK binding kinase 1)
- TLR8 (toll like receptor 8)
- TANK (TRAF family member associated NFKB activator)
- IRF3 (interferon regulatory factor 3)
- AIM2 (absent in melanoma 2)
- HMGB1 (high mobility group box 1)
- CD14 (CD14 molecule)
- IRF7 (interferon regulatory factor 7)
- IRF5 (interferon regulatory factor 5)
- TRAF3 (TNF receptor associated factor 3)

Gene set: PMC2991775__F1
Pathways leading to the type I interferon production (Pathway Figure Optical Character Recognition, )
Study: PMC2991775
Link: https://pfocr.wikipathways.org/figures/PMC2991775__F1.html
